uroporphyrinogen decarboxylase activity
Nakaseomyces glabratus CBS 138, Gene Ontology annotations

Catalysis of the reaction: uroporphyrinogen-III = coproporphyrinogen + 4 CO2.

Identifier: GO:0004853
Parent terms: is a carboxy-lyase activity
Aspect: molecular function
Evidence codes: IEA electronic annotation

Genes annotated directly (1):
- CAGL0H08371g: enables, IEA
